# Congenital vertebral-cardiac-renal anomalies syndrome ORPHA:521438

Organism: Homo sapiens
Source: Enrichr library Orphanet Augmented 2021
Set type: genes associated with a disease
Resource: http://www.orphadata.org/

Genes (103):
- ACSF3 (acyl-CoA synthetase family member 3)
- ADGRE2 (adhesion G protein-coupled receptor E2)
- ALPK1 (alpha kinase 1)
- APOBR (apolipoprotein B receptor)
- APOL6 (apolipoprotein L6)
- ARHGAP15 (Rho GTPase activating protein 15)
- ARL11 (ARF like GTPase 11)
- ATG16L2 (autophagy related 16 like 2)
- BIN2 (bridging integrator 2)
- C5AR1 (complement C5a receptor 1)
- C5AR2 (complement C5a receptor 2)
- CARINH (colitis associated IRF1 antisense regulator of intestinal homeostasis)
- CASP10 (caspase 10)
- CCDC200 (coiled-coil domain containing 200)
- CCDC88B (coiled-coil and HOOK domain protein 88B)
- CD163 (CD163 molecule)
- CD180 (CD180 molecule)
- CD84 (CD84 molecule)
- CFLAR (CASP8 and FADD like apoptosis regulator)
- CFP (complement factor properdin)
- CIITA (class II major histocompatibility complex transactivator)
- CLEC12A (C-type lectin domain family 12 member A)
- CLEC4E (C-type lectin domain family 4 member E)
- CLEC7A (C-type lectin domain containing 7A)
- CR1 (complement C3b/C4b receptor 1 (Knops blood group))
- CSF2RA (colony stimulating factor 2 receptor subunit alpha)
- CSF3R (colony stimulating factor 3 receptor)
- CTSS (cathepsin S)
- CYB5R4 (cytochrome b5 reductase 4)
- CYTH4 (cytohesin 4)
- DOCK8 (dedicator of cytokinesis 8)
- FCGR2B (Fc gamma receptor IIb)
- FCN1 (ficolin 1)
- FCRL5 (Fc receptor like 5)
- FGD2 (FYVE, RhoGEF and PH domain containing 2)
- FGR (FGR proto-oncogene, Src family tyrosine kinase)
- GBP4 (guanylate binding protein 4)
- HAAO (3-hydroxyanthranilate 3,4-dioxygenase)
- HCK (HCK proto-oncogene, Src family tyrosine kinase)
- HK3 (hexokinase 3)
- IGSF6 (immunoglobulin superfamily member 6)
- IL12RB1 (interleukin 12 receptor subunit beta 1)
- ITGAL (integrin subunit alpha L)
- ITGAM (integrin subunit alpha M)
- ITGAX (integrin subunit alpha X)
- JAML (junction adhesion molecule like)
- KCNMB1 (potassium calcium-activated channel subfamily M regulatory beta subunit 1)
- KLHL6 (kelch like family member 6)
- KMO (kynurenine 3-monooxygenase)
- KYNU (kynureninase)
- LAIR1 (leukocyte associated immunoglobulin like receptor 1)
- LAT2 (linker for activation of T cells family member 2)
- LGALS9 (galectin 9)
- LILRA2 (leukocyte immunoglobulin like receptor A2)
- LILRB1 (leukocyte immunoglobulin like receptor B1)
- LILRB2 (leukocyte immunoglobulin like receptor B2)
- LILRB4 (leukocyte immunoglobulin like receptor B4)
- LRRC25 (leucine rich repeat containing 25)
- LST1 (leukocyte specific transcript 1)
- LY86 (lymphocyte antigen 86)
- MNDA (myeloid cell nuclear differentiation antigen)
- MPEG1 (macrophage expressed 1)
- MS4A14 (membrane spanning 4-domains A14)
- MS4A6A (membrane spanning 4-domains A6A)
- MS4A7 (membrane spanning 4-domains A7)
- MX2 (MX dynamin like GTPase 2)
- MYO1F (myosin IF)
- MYO1G (myosin IG)
- NADSYN1 (NAD synthetase 1)
- NAIP (NLR family apoptosis inhibitory protein)
- NCF1 (neutrophil cytosolic factor 1)
- NCF2 (neutrophil cytosolic factor 2)
- NCF4 (neutrophil cytosolic factor 4)
- NCKAP1L (NCK associated protein 1 like)
- NFAM1 (NFAT activating protein with ITAM motif 1)
- OXER1 (oxoeicosanoid receptor 1)
- P2RX4 (purinergic receptor P2X 4)
- PARP15 (poly(ADP-ribose) polymerase family member 15)
- PHYKPL (5-phosphohydroxy-L-lysine phospho-lyase)
- PLEK (pleckstrin)
- PLEKHM1P1 (pleckstrin homology and RUN domain containing M1 pseudogene 1)
- PSD4 (pleckstrin and Sec7 domain containing 4)
- PTAFR (platelet activating factor receptor)
- PTPRC (protein tyrosine phosphatase receptor type C)
- RILPL2 (Rab interacting lysosomal protein like 2)
- SCIMP (SLP adaptor and CSK interacting membrane protein)
- SIGLEC10 (sialic acid binding Ig like lectin 10)
- SIGLEC9 (sialic acid binding Ig like lectin 9)
- SLC11A1 (solute carrier family 11 member 1)
- SLC25A45 (solute carrier family 25 member 45)
- SNX20 (sorting nexin 20)
- SPI1 (Spi-1 proto-oncogene)
- TLR2 (toll like receptor 2)
- TMEM106A (transmembrane protein 106A)
- TMEM150B (transmembrane protein 150B)
- TNFSF14 (TNF superfamily member 14)
- TRAF3IP3 (TRAF3 interacting protein 3)
- TRIM38 (tripartite motif containing 38)
- TYROBP (transmembrane immune signaling adaptor TYROBP)
- VNN1 (vanin 1)
- WDFY4 (WDFY family member 4)
- XAF1 (XIAP associated factor 1)
- ZC3H12D (zinc finger CCCH-type containing 12D)
